PI3K/mTOR Inhibitor-11
Homo sapiens, Probes & Drugs

Targets (5):
- MTOR (mechanistic target of rapamycin kinase): biochemical pActivity 7.67
- PIK3CA (phosphatidylinositol-4,5-bisphosphate 3-kinase catalytic subunit alpha): biochemical pActivity 8.43
- PIK3CB (phosphatidylinositol-4,5-bisphosphate 3-kinase catalytic subunit beta): biochemical pActivity 7.04
- PIK3CD (phosphatidylinositol-4,5-bisphosphate 3-kinase catalytic subunit delta): biochemical pActivity 8.25
- PIK3CG (phosphatidylinositol-4,5-bisphosphate 3-kinase catalytic subunit gamma): biochemical pActivity 7.7
